# 19799973-Table1

Organism: Homo sapiens
Source: Harmonizome dataset GeneSigDB Published Gene Signatures
Set type: PubMedID
Association: gene-PubMedID associations by PubMedID of publication reporting gene signature
Measurement: association by data aggregation

Genes (75):
CRYAB, CD274, MYEOV, MMP7, FAT4, AJAP1, TNC, PRKCB, CCN5, FGFR2, CCN3, PECAM1, PRICKLE1, TP53INP1, DLGAP1, SPRY4, KREMEN2, TFF1, SPRED1, SPRY2, FGF12, PTN, IER3, MMP12, ARHGAP32,
CCN1, MYLK, DLC1, IGFBP3, GAS6, XAF1, BDKRB1, FOSL1, VAV1, CDKN1A, TP53I11, TP53AIP1, SPON2, ARHGAP9, TGFBI, ADGRB2, TGM2, CASP9, PDZK1, INSL4, ANXA3, GLI1, CD22, SLIT2, RBP2,
IL1B, TBXA2R, TGFBR1, THBS1, APAF1, DLG3, BIRC7, FZD10, CRABP2, RASL10A, SST, SULF1, CEACAM1, S100P, CLDN10, FCMR, CD33, BDKRB2, RASL11A, IGFBP6, EDNRB, CLU, MMP19, RAB4B, DAB2

Study: PMID:19799973
Link: http://genesigdb.org/genesigdb/signaturedetail.jsp?signatureId=19799973-Table1
